USP9Y
Homo sapiens, miEAA, NPInter mature

microRNAs (25):
- hsa-miR-181a-3p
- hsa-miR-218-1-3p
- hsa-miR-362-3p
- hsa-miR-4282
- hsa-miR-27b-3p
- hsa-miR-130b-3p
- hsa-miR-202-3p
- hsa-miR-513a-3p
- hsa-miR-181c-3p
- hsa-miR-181b-5p
- hsa-miR-23b-3p
- hsa-miR-181d-5p
- hsa-miR-23a-3p
- hsa-miR-331-3p
- hsa-miR-29b-1-5p
- hsa-miR-27a-3p
- hsa-miR-466
- hsa-miR-657
- hsa-miR-4262
- hsa-miR-29b-2-5p
- hsa-miR-432-3p
- hsa-miR-659-3p
- hsa-miR-1205
- hsa-miR-9-3p
- hsa-miR-329-3p
